Set: Endosome Transport via Multivesicular Body Sorting Pathway (GO:0032509)
Species: Homo sapiens
Database: Enrichr library GO Biological Process 2026
Set type: genes annotated to a Gene Ontology biological process
Resource: http://www.geneontology.org/

Genes (26):
CHMP1A CHMP1B CHMP2A CHMP2B CHMP3 CHMP4A CHMP4B CHMP4C CHMP5 CHMP6 CHMP7 DENND10 LAPTM4B LEPROT LEPROTL1 LYST MVB12A RILP SNX32 SORT1 TMEM50A TMEM50B UBXN6 VCP VPS4B
VTA1
